# autosomal dominant nonsyndromic deafness 10

Organism: Drosophila melanogaster
Source: Alliance of Genome Resources disease annotations
Evidence codes: IEA electronic annotation

An autosomal dominant nonsyndromic deafness that is characterized by postlingual onset in the third or forth decade of life with a flat or gently downsloping audioprofiles and has material basis in mutation in the EYA4 gene on chromosome 6q23.

Associated genes (1):
- eya (eyes absent): implicated via orthology, IEA based on EYA4 (Hsa)

Identifier: DOID:0110542
Synonyms: autosomal dominant deafness 10; AUTOSOMAL DOMINANT NONSYNDROMIC HEARING LOSS 10; DFNA10
Parent terms: is a autosomal dominant nonsyndromic deafness
